# MTF1 (metal regulatory transcription factor 1)

Organism: Homo sapiens
Source: ChEA3 tissue library, breast
Content: genes co-expressed with the factor in samples of this tissue

Co-expressed genes (300):
SCAF4 PATL1 LRRC4 CSNK2A2 KIF1B CTTNBP2NL PHACTR4 QSER1 UBQLN2 KPNA4 PRRC2C BEND3 PRDM2 DDI2 SPEN ZDHHC9 ERC1 LUZP1 KIAA1549 KPNA6 RRAGC CCNYL1 SERTAD2 RNF111 HIVEP1
WNK1 FBXO30 PRPF38A FNDC3B ANKRD17 NCOA6 POM121C POM121 GATAD2B PLAGL2 HIVEP2 N4BP1 FOXJ3 RNMT PDZD8 SMARCC1 TLR6 RP11-792A8.3 RNF38 SPIN4 WNK3 BRWD3 AAK1 ASXL2 RP11-296L22.7
ETV3 WASF2 EP300 ZNF142 C21orf91 CLCN5 PPRC1 SLC25A44 C2orf69P4 TLE4 ZBTB21 USP24 OTUD4 FLT1P1 PLEKHA1 RFX7 RCAN3 CDC73 CA5BP1 NHSL1 CEP104 MXD1 MTRNR2L6 UBE4B UBE2R2
LY75 RP11-352B15.5 HSPA8P14 SRCAP KMT2A COA7 AGO1 SLC12A6 MTAP LRP8 NIPBL CREB5 ZNHIT6 KLF3 HDAC4 RPS15AP34 PSMB2 RP11-571F15.2 PHF21A LAMP2 GFOD1 IFNAR2 AK4 RPL34P22 PSME4
RP4-597N16.1 LARP1 ZNF571 CLEC7A DESI1 OSBPL11 C5orf22 SRRM1 RLF SYNJ1 NSUN4 ZYG11B BCORL1 RPL7P52 ARHGAP21 KDM1B ZBED4 MED14 CCSER2 PPARGC1B IL27RA MLXIP SLC31A1 MNT SLC2A3P1
PUM1 MPZL1 FOXJ2 SSR1 HUWE1 AC079807.3 IPO13 SRRM5 USB1 RP11-448N11.1 POLR2J2 HUS1 TP53BP2 FUT4 LATS1 H1-1 ZC3HAV1 MTND5P32 IGF2R AC105052.1 CTC-432M15.3 ARL9 FGD6 BRD7P5 STK35
ZBTB5 OR11K1P RNF24 CCNK R3HDM1 TFAP2E ARHGAP9 ALAS1 SOX9 TARDBP SFT2D2 AKIRIN1 RP5-864K19.6 CNOT1 GSK3B MID1 MIEF1 IL1RN RP11-416L21.2 PPP2R3A CDKN2B GPATCH8 ACTG1P21 CD300LF OR1AA1P
IGHVII-51-2 VN1R8P AC092835.2 RP11-759L5.2 ZNF609 RP11-185N2.1 CREBBP BAIAP2L1 UTF1 NFIL3 RP11-60C6.5 NCCRP1 DSC2 KCNK7 YTHDF3 LRRC8C FAM86GP OR52E3P RIN3 TUT7 TAB2 RFPL4AP5 RP11-983C2.1 NUP214 REL
CCL3 CST8 RP11-149P14.1 ETV6 ZFP91 AC024082.3 IFNAR1 SLC36A1 CASP2 ADAM20 SSU72L4 HNRNPA1P45 NPM1P28 SPTY2D1 PSMA8 ATXN2 KLHL15 ATG9A ZFP92 ATP2A2 TUT4 RP11-467P22.5 INCA1 TMED5 DUSP12P1
RP13-225O21.5 DCP1A RP3-388M5.8 KIAA1671 RP11-107P7.2 EIF4E2P1 AL591704.9 ADAM17 NETO2 LIPN SLC38A7 MTRNR2L8 GPR161 RP11-524L6.3 RP11-736G13.2 KRTAP13-5P RP11-701B6.1 SOS1 IL17A URB1 EYA3 OR4B2P DSP SERBP1 RAB7A
RIC1 RP11-104D21.1 SSU72L3 SLC2AXP1 AC006946.12 MLN LINC00265-3P RP11-750I4.2 RP11-101E5.2 CTB-83J4.3 CTD-2325K12.1 CEACAMP1 AC009892.5 TCF20 HCG19P CCNL2P1 ARAFP1 TYW3 CTC-459F4.7 RPL7L1P7 ACTN4P1 MTCL1P1 NOS2P2 DEFB135 GOLGA8F
PIGCP1 NUTF2P2 CBX1P2 RP11-25J3.2 RP11-529O20.2 RASAL2 PHAF1 CER1 AC008984.5 RNF217 SMIM23 TRBV7-8 VN1R34P PPTC7 GIGYF2 OR4A13P IL1RAP RBM7 RP11-1113L8.6 OR4C15 CENPVL3 RP11-612J15.3 SLC25A1P3 SDE2 CRYGA
